gastric emptying
Homo sapiens, Gene Ontology annotations

The process in which the liquid and liquid-suspended solid contents of the stomach exit through the pylorus into the duodenum.

Identifier: GO:0035483
Parent terms: is a gastric motility
Aspect: biological process
Evidence codes: IEA electronic annotation

Genes annotated directly (2):
- NPPC (natriuretic peptide C): involved in, IEA
- NPR2 (natriuretic peptide receptor 2): involved in, IEA
